Gene list: PMC10350897-j biol-2022-0528-S1.pdf-128-PRKCZ PRKCZ
Species: Homo sapiens
Database: Enrichr library Rummagene kinases
Study: PMC10350897
Set type: gene sets mined from supplementary tables of open-access papers
Resource: https://rummagene.com/

Genes (58):
PRRG2, PROM1, PRRC2C, PROCA1, PRPF4, PRR15L, PRND, PRODH2, PRKG2, PRPF3, PRPH, PROC, PRPF31, PRR22, PRR11, PRMT7, PRRC2A, PRPS1, PRR13, PRPF38A, PRPSAP1, PRR14, PRPF18, PRLR, PRRG1,
PRPF19, PRMT5, PRMT9, PRR16, PROSER3, PRR5L, PROCR, PRNP, PROS1, PRPF39, PRKRIP1, PRKD3, PRODH, PRMT1, PRPSAP2, PRR3, PRMT2, PRRC1, PROK2, PROM2, PRPF6, PROX1, PRPS2, PRR5, PRKD2,
PRKDC, PRRG3, PRPF8, PRMT6, PRPF38B, PRKD1, PROSER1, PRRT2
